# Jet Lag Syndrome

Organism: Homo sapiens
Source: DisGeNET, all sources
Class: Disease or Syndrome

Score below 0.1, mostly text-mined (17):
CLOCK BMAL1 PER2 AVP CRY1 HIF1A MT-CO1 NOS2 PER1 ATXN2 SCD SREBF1 BHLHE40 PER3 XPR1 DELEC1 TRARG1

UMLS: C0231311
